Organism: Drosophila melanogaster
Source: Alliance of Genome Resources disease annotations
Evidence codes: IEA electronic annotation

Associated genes (1):
- r (rudimentary): implicated via orthology, IEA based on pyr-1 (Cel)

Disease: carbamoyl phosphate synthetase I deficiency disease
A urea cycle disorder that involves accumulation of ammonia in the blood.
Identifier: DOID:9280
Synonyms: Carbamoyl Phosphate Synthase (Ammonia) Deficiency Disease; carbamoyl phosphate synthase 1 deficiency; carbamoyl phosphate synthase 1 deficiency disease; Carbamoyl Phosphate Synthase 1 Deficiency Disease (Ornithine Carbamoyl Phosphate Deficiency); CARBAMOYL-PHOSPHATE SYNTHASE I DEFICIENCY; Carbamoyl-Phosphate Synthase I Deficiency Disease (Ornithine Carbamoyl Phosphate Deficiency)
Parent terms: is a autosomal recessive disease; is a mitochondrial metabolism disease; is a urea cycle disorder
